Organism: Rattus norvegicus
Source: Rat Genome Database disease ontology annotations
Evidence codes: ISO sequence orthology

Genes annotated directly (4):
- Pou1f1 (POU class 1 homeobox 1): ISO from CTD; ISO from OMIM; ISO from ClinVar PMID:11297581
- Lhx3 (LIM homeobox 3): ISO from ClinVar PMID:28492532
- Hesx1 (HESX homeobox 1): ISO from ClinVar PMID:28492532
- Lhx4 (LIM homeobox 4): ISO from ClinVar

Disease: combined or isolated pituitary hormone deficiency 1
A combined pituitary hormone deficiency that has material basis in homozygous, compound heterozygous, or heterozygous mutation in the POU1F1 gene on chromosome 3p11.
Identifier: DOID:0061019
Synonyms: Combined Pituitary Hormone Deficiency 1; combined pituitary hormone deficiency, dominant/recessive; CPHD1
Parent terms: is a autosomal dominant disease; is a autosomal recessive disease; is a Facies; is a Multiple Abnormalities; is a combined pituitary hormone deficiency
